Organism: Mus musculus
Source: Enrichr library MGI Mammalian Phenotype 2017
Set type: genes associated with a phenotype

Genes (15):
- Hoxc4 (homeobox C4)
- Rai1 (retinoic acid induced 1)
- Bmp5 (bone morphogenetic protein 5)
- Hoxb8 (homeobox B8)
- Vangl2 (VANGL planar cell polarity 2)
- Nabp2 (nucleic acid binding protein 2)
- Myf5 (myogenic factor 5)
- Psen1 (presenilin 1)
- Kmt2a (lysine (K)-specific methyltransferase 2A)
- Fst (follistatin)
- Meox1 (mesenchyme homeobox 1)
- Foxc1 (forkhead box C1)
- Psip1 (PC4 and SFRS1 interacting protein 1)
- Lfng (LFNG O-fucosylpeptide 3-beta-N-acetylglucosaminyltransferase)
- Myf6 (myogenic factor 6)

Set: MP:0002823 abnormal rib development
